# protein localization to mitotic actomyosin contractile ring

Organism: Schizosaccharomyces pombe
Source: Gene Ontology annotations
Aspect: biological process
Evidence codes: IEA electronic annotation

Any protein localization to actomyosin contractile ring that is involved in mitotic cytokinesis.

Genes annotated directly (2):
- cdc12 (cytokinetic formin Cdc12): involved in, IEA
- for3 (formin For3): involved in, IEA

Identifier: GO:1904498
Synonyms: protein localisation to actomyosin contractile ring involved in cytokinesis after mitosis; protein localisation to actomyosin contractile ring involved in mitotic cytokinesis; protein localization to actomyosin contractile ring involved in cytokinesis after mitosis; protein localization to actomyosin contractile ring involved in mitotic cytokinesis
Parent terms: is a protein localization to actomyosin contractile ring; part of mitotic cytokinesis
